microRNA: rno-miR-494-3p
Species: Rattus norvegicus
Database: miRDB v6.0
Method: targets predicted by MirTarget, scored from 50 to 100; a score above 80 is most likely real

Predicted targets, score 80 to 90 (67):
Clcn3, Ybx1, Pou3f2, Gcc2, Sde2, Txndc12, Lrg1, Jund, Sult2a1, Elavl2, Ndufb6, Spdye4, Cacnb4, Arhgap20, Fhl1, Ddx4, Htra3, Hyal4, Rad51ap1, Phf8, Ccnt2, Tti1, Slc22a17, Dkk2, Api5,
Srsf7, Pik3r4, Ppp2r2b, Prtg, Wipf1, Atf1, Shtn1, Pcsk1, Osbpl6, Scn2a, Gxylt1, Fhod3, Plekha8, Ankhd1, Alg11, Ppfia2, Slc26a3, Sult2a6, Tomm70, Mpeg1, Anks1b, Kat6a, Slc5a7, Ect2, Camta1,
Cks1b, Usp48, Robo2, Tacc1, Smad1, Pctp, Ssh2, Slc25a16, Nhsl3, Prmt3, Rfx7, Thbd, Zic2, Ago4, Cntd1, Lum, Cggbp1

Predicted targets, score 90 to 100 (37):
Elf1 Crh Ptpn12 Bcap29 Nudt1 Schip1 Snx4 Atp2c1 Cyp26b1 Mylip Nova1 Elf2 Akr1c8 Ctnna2 Cbll1 Nr1d2 Ubp1 Dennd6a Apln Tbk1 Smarca5 Etv1 Map2k6 Rb1cc1 Nadk
Septin9 Ptpn4 Mphosph6 Kif2a Casp6 Gabra5 Atp10a Tmem132b Rbm4b Depdc5 Gpr45 Shank1

Transcript models since retired from RefSeq, score 80 or more (1):
NM_001012149
